# resistance to chemicals: increased (fenpicoxamid)

Organism: Saccharomyces cerevisiae S288C
Source: Saccharomyces Genome Database phenotype annotations

Genes whose perturbation gives this phenotype (1):
- COB (cytochrome b): reduction of function, classical genetics PMID:28960782

Parent terms: is a resistance to chemicals: increased
